Organism: Homo sapiens
Source: Enrichr library BioPlex 2017
Set type: proteins that physically interact with the named protein or belong to its complex
Resource: http://bioplex.hms.harvard.edu/

Genes (19):
SYP, CD79B, OS9, CCDC40, SCN3B, CSGALNACT2, GORASP1, RHEX, PEX19, PCDH12, PMEL, CDH8, SLC6A15, NRG1, NEUROG3, TXNDC15, EDEM2, NR4A1, CES3

Set: TMTC4
